Disease: Pleomorphic Lipoma
Species: Homo sapiens
Database: DisGeNET, all sources
UMLS: C0205823
Class: Neoplastic Process

Score 0.3 or more (2):
PTEN, BAP1

Score below 0.1, mostly text-mined (11):
- MDM2 (MDM2 proto-oncogene)
- ALPP (alkaline phosphatase, placental)
- ATHS (atherosclerosis susceptibility (lipoprotein associated))
- SLPI (secretory leukocyte peptidase inhibitor)
- HMGA2 (high mobility group AT-hook 2)
- KNTC1 (kinetochore associated 1)
- CCL27 (C-C motif chemokine ligand 27)
- ATRNL1 (attractin like 1)
- PDLIM3 (PDZ and LIM domain 3)
- NAT10 (N-acetyltransferase 10)
- ASRGL1 (asparaginase and isoaspartyl peptidase 1)
